# TCF24 (transcription factor 24)

Organism: Homo sapiens
Source: ChEA3 tissue library, all tissues
Content: genes co-expressed with the factor in samples of this tissue

Co-expressed genes (300):
PRAMEF27 HNRNPCL3 SSR4P1 KHDC1P1 MAJIN MRPS18AP1 RPS3AP23 CPNE8 ABCB7 ZNF679 TM4SF4 TPRX1 PRAMEF9 RP11-88I21.1 SH3GL1P3 PRAMEF6 PRPF39 CTB-25J19.1 PRAMEF19 STXBP4 RP11-554D14.4 DMRTC1B PRAMEF15 ZSCAN4 PRAMEF18
CACNB2 HNRNPCL2 AL772307.1 SNRPCP20 SLC35F4 OCLN RP11-428G5.7 CFC1 ISL1 DUX4L34 QPCT KLF17 UCN3 ZSCAN5B TMEM61 SCG2 LEUTX KRT18P18 DUXA IPO5P1 GEMIN8P4 CHGB SCML2 RFX6 RPL23AP45
RP11-287D1.3 C18orf63 CTC-209L16.1 GRAMD4P7 PRAMEF20 TTR RP11-318G8.2 ZNF735 SCG5 BRDT MSH5-SAPCD1 TEX13D RBM17P4 TSPYL6 MIA2 PCSK2 PEMT TRHR GPR142 ALG13 RP11-265D19.6 GCG NANOGNB RP11-667M19.9 KHDC1L
DZIP3 ZNF99 OR3A1 PRAMEF14 CCDC150 RP11-665C16.1 ARGFX PBOV1 NAA20 MRPL42 DCAF4L1 ZNF280A ANKRD7 PRAMEF25 INO80D ZNF253 KIF4B KCNMB2 CCDC87 RP11-342L8.2 GPX3 ANKRD35 TRIM53BP AC007389.1 PRAMEF11
FAM204BP CPE RP11-113D6.10 PRAMEF17 SYCE3 C9orf72 SSR4 TTC8 MARVELD2 SPO11 CATSPER2 RP11-175P13.3 PTK2 RP11-159F24.2 RP11-646I6.3 C1QTNF9 POLN STK31 WDR59 PDE6A ZIM3 PCGF6 AEBP2 ZNF626 KIAA2012
RFX3 ZNF723 CETN4P LYRM7 TBK1 PRAMEF4 FOXL2NB THNSL1 AK7 SIKE1 FAM135A FAM27B PRDM5 FNBP1P1 FKBP11 MTBP C6orf141 ZCWPW1 IARS2P1 ZNF728 TCF23 GPBP1 ZNF280C RP11-266I3.1 SPCS1
C1QTNF2 MEIOC HERC5 RP11-793H13.12 RP1-76C18.1 CLCC1 FKBP6 MPC2 TMEM236 DSTNP2 KL ELL2 CTD-2012J19.2 GSTA9P UQCC5 ZYG11A STYX NUP42 RP11-730B22.1 F10 DEPDC4 C14orf39 SAR1B SHQ1 OR7A5
UBE2G1 CRX RP11-392A14.9 OCLM PGBD2 LCLAT1 PABPC1P1 RAD51AP2 RP11-334A14.2 CALR4P DUS4L BBIP1 ZMYND12 SMC1B ZNF821 AGBL3 DMRTC2 DAAM1 RP11-456N14.6 RP11-455G16.1 ZNF442 AC011742.3 SYCP1 TRIM60 GK5
RP11-460G11.2 PDE3B AC144530.1 UTP15 RIN2 CFAP210 IQCB1 ARID2 RP1-179N16.3 WWOX AC124312.1 TUBGCP4 TRAJ34 GNAI1 DET1 MATR3 KCNIP1 KARS1P3 UBE2V1P1 SPATA22 KLRC2 COMMD1 POU2AF3 ZNF969P MBD3L3
CSNK1A1 PLCZ1 DCAF4 GLS KLHL28 CEP126 CYSTM1 ATP6AP1L ZNF681 AP000563.2 TTC23 TIMM8A PIGP PHF8 ANKRD62 FAAH2 ZNF44 NKX2-2 CST5 AC013474.4 SIAH1 RP11-574F21.3 ZNF726 SLIRP-OT1 AC004381.6
GPR6 TSNAX SENP5 PRR4 TMED4 SNRPCP9 KRTAP10-7 STRN3 NPHS1 TOM1L1 CYP4V2 KCTD19 PHAF1 STON1-GTF2A1L MTRF1 DYNAP TRPV1 RSPH14 ULBP1 CTC-471J1.10 ING3 SKIDA1 RP11-472I20.5 ZNF835 FAM151A
PRAMEF22 GYG1 FANCL SPATA6L PRAMEF5 ADAM3A CTD-3148I10.9 XX-CR54.1 WASL RP11-693N9.2 SERTM1 TMEM267 ANKRD30BP2 ZNF410 BBS2 TIMM23 DNAJC24 SLC16A10 CFAP92 RAD52 TDRD9 FAM76A EEF1AKMT3 PTPRN RP11-75A9.3
